# PRAME

Organism: Homo sapiens
Source: miEAA, TransmiR Transcription factors precursor

microRNAs (49):
- hsa-mir-12136
- hsa-mir-1236
- hsa-mir-1306
- hsa-mir-148b
- hsa-mir-185
- hsa-mir-301a
- hsa-mir-30c-1
- hsa-mir-30e
- hsa-mir-3162
- hsa-mir-3165
- hsa-mir-3198-2
- hsa-mir-339
- hsa-mir-3618
- hsa-mir-3651
- hsa-mir-3654
- hsa-mir-3909
- hsa-mir-3940
- hsa-mir-4479
- hsa-mir-4485
- hsa-mir-4517
- hsa-mir-4530
- hsa-mir-454
- hsa-mir-4642
- hsa-mir-4690
- hsa-mir-4691
- hsa-mir-4727
- hsa-mir-4748
- hsa-mir-4999
- hsa-mir-5088
- hsa-mir-5582
- hsa-mir-6133
- hsa-mir-638
- hsa-mir-640
- hsa-mir-648
- hsa-mir-6762
- hsa-mir-6784
- hsa-mir-6785
- hsa-mir-6786
- hsa-mir-6791
- hsa-mir-6793
- hsa-mir-6799
- hsa-mir-6802
- hsa-mir-6803
- hsa-mir-6804
- hsa-mir-6816
- hsa-mir-6878
- hsa-mir-6884
- hsa-mir-7111
- hsa-mir-7113
